GO term: steroid binding
Species: Homo sapiens
Database: Gene Ontology annotations
Description: Binding to a steroid, any of a large group of substances that have in common a ring system based on 1,2-cyclopentanoperhydrophenanthrene.
Identifier: GO:0005496
Parent terms: is a lipid binding
Child terms with annotated genes: vitamin D binding (3); sterol binding (70); lithocholic acid binding (2); chenodeoxycholic acid binding (1); estradiol binding (2); steroid hormone binding (6)
Aspect: molecular function
Evidence codes: IBA biological aspect of ancestor; IDA direct assay; IEA electronic annotation; IPI physical interaction; ISS sequence or structural similarity; TAS traceable author statement

Genes annotated directly (13):
- ATP1A2 (ATPase Na+/K+ transporting subunit alpha 2): enables, IPI with ouabain PMID:23954377
- UGT1A8 (UDP glucuronosyltransferase family 1 member A8): enables, IDA PMID:19996319
- CYP3A4 (cytochrome P450 family 3 subfamily A member 4): enables, IDA PMID:15256616
- PGRMC2 (progesterone receptor membrane component 2): enables, TAS PMID:9705155; IEA
- HSD17B1 (hydroxysteroid 17-beta dehydrogenase 1): enables, IDA PMID:4396689
- NR3C1 (nuclear receptor subfamily 3 group C member 1): enables, IDA PMID:15769988; IEA
- GPER1 (G protein-coupled estrogen receptor 1): enables, IDA PMID:15539556; IDA PMID:15705806; IBA
- ESR1 (estrogen receptor 1): enables, IEA; ISS
- SERPINA6 (serpin family A member 6): enables, IDA PMID:18513745; IEA
- AKR1D1 (aldo-keto reductase family 1 member D1): enables, TAS PMID:7508385
- PGRMC1 (progesterone receptor membrane component 1): enables, TAS PMID:9705155; IEA
- ESR2 (estrogen receptor 2): enables, TAS PMID:11181953; IEA; ISS
- UGT1A1 (UDP glucuronosyltransferase family 1 member A1): enables, IDA PMID:19996319

Genes annotated directly: enables, IEA (7):
AR, CYB5D2, ESRRA, ESRRB, ESRRG, HSD11B2, PGR

Genes annotated directly: enables, IBA (4):
HSD11B1, PAQR7, PAQR8, SHBG

Further genes annotated to more specific terms (78):
ABCA1, TSPO2, GRAMD1C, GAS1, NR1H3, CD81, NPC1, APOC3, RORA, OSBPL2, SOAT1, PIKFYVE, GPR155, ATP1A1, STAR, APOF, PROM2, GRAMD1B, NR1H4, MINAR2, ATP5PO, OSBPL7, ANXA6, ATP1A3, STARD3NL,
RORC, GPR141, SULT2B1, APOA1, OSBPL5, NPC2, PMP2, TSPO, VMA12, OSBP, CYP2R1, SCP2, SOAT2, SCARB2, OSBP2, OSBPL10, SYP, APOD, STARD4, SIDT1, GC, PTCH1, OSBPL9, ERLIN1, TULP3,
GPR183, OSBPL8, VDR, CETP, STARD5, OSBPL6, VDAC1, SMO, INSIG2, CAV1, NINJ2, NPC1L1, NFE2L1, TMEM97, STARD3, EPHX1, INSIG1, SCAP, APOA2, VDAC2, OSBPL3, SLC38A9, OSBPL11, OSBPL1A, ABCG1,
GRAMD1A, FABP1, STING1
